autophagic cell death
Sus scrofa, Gene Ontology annotations

A form of programmed cell death that is accompanied by the formation of autophagosomes. Autophagic cell death is characterized by lack of chromatin condensation and massive vacuolization of the cytoplasm, with little or no uptake by phagocytic cells.

Identifier: GO:0048102
Synonyms: programmed cell death by macroautophagy
Parent terms: is a programmed cell death
Aspect: biological process
Evidence codes: IEA electronic annotation

Genes annotated directly (3):
- CDKN2D (cyclin dependent kinase inhibitor 2D): involved in, IEA
- SH3GLB1 (SH3 domain containing GRB2 like, endophilin B1): involved in, IEA
- TP53INP1 (tumor protein p53 inducible nuclear protein 1): involved in, IEA
